craniosynostosis 4
Danio rerio, Alliance of Genome Resources disease annotations

A craniosynostosis that has material basis in heterozygous mutation in the ERF gene on chromosome 19q13.

Identifier: DOID:0061012
Synonyms: CRS4
Parent terms: is a autosomal dominant disease; is a craniosynostosis
Evidence codes: IEA electronic annotation

Associated genes (1):
- erf (Ets2 repressor factor): implicated via orthology, IEA based on ERF (Hsa)
